# basophil - Respiratory System

Organism: Homo sapiens
Source: Enrichr library HuBMAP ASCTplusB augmented 2022
Set type: marker genes of a cell type
Resource: https://hubmapconsortium.github.io/ccf-asct-reporter/

Genes (102):
HPGDS SCN7A ABCA9 PLN CYP2B7P GIMAP1 DIPK2B CLEC7A P2RY14 FCER1A SIGLEC8 FPR3 CALCRL FAM107A NCKAP1L MPEG1 MS4A7 PIGR CD300LG LRRC36 CPA3 CLEC12A FMO1 CYP4B1 ZNF366
RASGRP4 GAPT TLR8 TLR7 MS4A2 KCNJ5 CFAP221 ADAMTS4 CD93 COL6A5 OGN FGD2 GATA2 SCN1A JCHAIN IGSF6 ARL11 SIGLEC6 HLA-DQA1 C1QTNF7 PCDH17 ADCY4 DNASE1L3 CCL14 CD180
LMO3 TPSB2 SCTR C7 LILRB5 HDC LAIR1 FHL5 TASL SCIMP SPN EMCN SEC14L6 STEAP4 P2RY13 ART4 SHE COL6A6 LYVE1 ITGAX LILRA2 MYCT1 KCNJ15 ADH1B INMT
PLIN5 SPARCL1 PRELP FAM110D CASQ2 CTSG CD34 ABCA6 CLEC1A FGD5 ARHGEF15 RXFP1 CD84 CLDN18 KLK11 MS4A6A SLC6A4 CHIAP2 PDE1B KCNMB1 HLA-DOA USHBP1 TLR10 PREX2 RGS13
MSR1 LILRA5
